Disease: Platelet thrombus
Species: Homo sapiens
Database: DisGeNET, all sources
UMLS: C0333209
Class: Acquired Abnormality

Score below 0.1, mostly text-mined (17):
VWF F3 ADAMTS13 GP6 BTK ENTPD1 COX8A CTSG GJA4 ITGB3 PLG PXN SVIL THAS VTN P2RY12 FERMT3
